# STF-083010

Organism: Homo sapiens
Source: Probes & Drugs

Targets (10):
- MAPT (microtubule associated protein tau): biochemical pActivity 4.42
- TDO2 (tryptophan 2,3-dioxygenase): biochemical pActivity 4.95
- ALDH1A1 (aldehyde dehydrogenase 1 family member A1): biochemical pActivity 4.95
- FBXO3 (F-box protein 3): biochemical pActivity 4.65
- IDO1 (indoleamine 2,3-dioxygenase 1): biochemical pActivity 5.86
- HPGD (15-hydroxyprostaglandin dehydrogenase): biochemical pActivity 4.5
- THRB (thyroid hormone receptor beta): biochemical pActivity 4.53
- RORC (RAR related orphan receptor C): biochemical pActivity 4.85
- KDM4E (lysine demethylase 4E): biochemical pActivity 4.4
- ERN1 (endoplasmic reticulum to nucleus signaling 1): covalent; biochemical pActivity 5.0; cellular pActivity 5.0
